Organism: Homo sapiens
Source: Rat Genome Database disease ontology annotations
Evidence codes: IAGP association of genotype and phenotype

Genes annotated directly (1):
- PRKACB (protein kinase cAMP-activated catalytic subunit beta): IAGP from ClinVar; IAGP from OMIM; IAGP from ClinVar PMID:25741868

Disease: Cardioacrofacial Dysplasia 2
Identifier: DOID:9003250
Synonyms: CAFD2
Parent terms: is a Cardioacrofacial Dysplasia
